Organism: Homo sapiens
Source: Alliance of Genome Resources disease annotations
Evidence codes: IAGP association of genotype and phenotype

Associated genes (1):
- PROC (protein C, inactivator of coagulation factors Va and VIIIa): implicated, IAGP

Disease: autosomal recessive thrombophilia due to protein C deficiency
A protein C deficiency characterized by typically early onset of venous thrombosis although in some cases it may have a milder, later onset that has material basis in homozygous or compound heterozygous mutation in the PROC gene on chromosome 2q14.3.
Identifier: DOID:0111904
Synonyms: hereditary thrombophilia due to protein C deficiency, autosomal recessive; PROC deficiency, autosomal recessive; protein C deficiency, autosomal recessive; THPH4
Parent terms: is a autosomal recessive disease; is a Congenital Thrombotic Disease, due to Protein C Deficiency
